MP_ABNORMAL_INFERIOR_COLLICULUS_MORPHOLOGY
Mus musculus, MSigDB 2026.2.Mm, Mammalian Phenotype Ontology

any structural anomaly of the paired inferior eminence of the mesencephalic tectum that is involved in preliminary visual processing, and control of eye movements

Exact source: MP:0000776

Members (21):
- En1 (engrailed 1)
- En2 (engrailed 2)
- Fgf17 (fibroblast growth factor 17)
- Fgf8 (fibroblast growth factor 8)
- Fgfr1 (fibroblast growth factor receptor 1)
- Fkrp (fukutin related protein)
- Foxb1 (forkhead box B1)
- Gbx2 (gastrulation brain homeobox 2)
- Gli3 (GLI-Kruppel family member GLI3)
- Kat6b (K(lysine) acetyltransferase 6B)
- Lrp6 (low density lipoprotein receptor-related protein 6)
- Mid1 (midline 1)
- Otx1 (orthodenticle homeobox 1)
- Otx2 (orthodenticle homeobox 2)
- Pax5 (paired box 5)
- Pomgnt1 (protein O-linked mannose beta 1,2-N-acetylglucosaminyltransferase)
- Suz12 (SUZ12 polycomb repressive complex 2 subunit)
- Tal2 (T cell acute lymphocytic leukemia 2)
- Tfap2d (transcription factor AP-2, delta)
- Unc5c (unc-5 netrin receptor C)
- Wnt1 (WNT family member 1)
